Organism: Homo sapiens
Source: Enrichr library PFOCR Pathways 2023
Set type: genes read from a pathway figure of a published paper
Resource: https://pfocr.wikipathways.org/

Genes (9):
- ACE2 (angiotensin converting enzyme 2)
- AR (androgen receptor)
- C5 (complement C5)
- C6 (complement C6)
- C7 (complement C7)
- C9 (complement C9)
- TCN1 (transcobalamin 1)
- TMPRSS2 (transmembrane serine protease 2)
- VWF (von Willebrand factor)

Gene set: PMC7570423 F3
Study: PMC7570423
